microRNA set: Preeclampsia
Species: Homo sapiens
Database: miEAA, HMDD precursor

microRNAs (95):
- hsa-let-7b
- hsa-mir-103a-1
- hsa-mir-103a-2
- hsa-mir-103b-1
- hsa-mir-103b-2
- hsa-mir-106a
- hsa-mir-106b
- hsa-mir-122
- hsa-mir-125b-1
- hsa-mir-126
- hsa-mir-128-1
- hsa-mir-128-2
- hsa-mir-1301
- hsa-mir-130a
- hsa-mir-130b
- hsa-mir-1324
- hsa-mir-133b
- hsa-mir-135b
- hsa-mir-136
- hsa-mir-142
- hsa-mir-144
- hsa-mir-146a
- hsa-mir-149
- hsa-mir-152
- hsa-mir-155
- hsa-mir-17
- hsa-mir-181a-1
- hsa-mir-181a-2
- hsa-mir-182
- hsa-mir-188
- hsa-mir-18a
- hsa-mir-18b
- hsa-mir-191
- hsa-mir-195
- hsa-mir-197
- hsa-mir-198
- hsa-mir-202
- hsa-mir-203a
- hsa-mir-204
- hsa-mir-205
- hsa-mir-206
- hsa-mir-20a
- hsa-mir-20b
- hsa-mir-21
- hsa-mir-210
- hsa-mir-22
- hsa-mir-222
- hsa-mir-223
- hsa-mir-224
- hsa-mir-24-1
- hsa-mir-24-2
- hsa-mir-25
- hsa-mir-26a-1
- hsa-mir-26a-2
- hsa-mir-26b
- hsa-mir-27a
- hsa-mir-296
- hsa-mir-29a
- hsa-mir-29b-1
- hsa-mir-29b-2
- hsa-mir-301a
- hsa-mir-302a
- hsa-mir-302b
- hsa-mir-302c
- hsa-mir-302d
- hsa-mir-302e
- hsa-mir-302f
- hsa-mir-30a
- hsa-mir-31
- hsa-mir-325
- hsa-mir-326
- hsa-mir-342
- hsa-mir-346
- hsa-mir-34a
- hsa-mir-363
- hsa-mir-411
- hsa-mir-431
- hsa-mir-454
- hsa-mir-494
- hsa-mir-495
- hsa-mir-517a
- hsa-mir-517b
- hsa-mir-517c
- hsa-mir-518c
- hsa-mir-518e
- hsa-mir-519d
- hsa-mir-574
- hsa-mir-582
- hsa-mir-616
- hsa-mir-885
- hsa-mir-92b
- hsa-mir-93
- hsa-mir-942
- hsa-mir-95
- hsa-mir-98
